Vdr (vitamin D (1,25-dihydroxyvitamin D3) receptor) (part 1 of 4)
Mus musculus, TFLink, small- and large-scale evidence

Targets (14068):
Cdh18, Trim69, Zfp667, Dscc1, Usp54, Nat2, D630044L22Rik, Clec4e, Itpk1, Anapc16, Megf8, Lclat1, Rab40b, Grifin, Csnk2b, Zfp217, Fen1, Lrat, Lonp1, Gemin7, Cstf1, Sf3b1, Rps6ka2, Amd1, Kif3a,
Atp13a4, Dhrs13, Prkar2b, Ubald1, Brd2, Fnip2, Igbp1b, Serpina3j, Tmc8, Ssbp3, Mrps15, Limk1, Rab11fip1, Skic2, Pigr, Plxnb2, Mrpl38, Vasp, Alg5, Igf1, Lrig1, Ece1, Serpinb10, Puf60, Hpf1,
Fer1l5, Dync1h1, Clec12a, Zc3h7a, Igkv4-86, Abr, Itga7, Wtap, Yipf5, Mrm1, Stfa2l1, Relb, Pigyl, Rasgrf1, C730034F03Rik, Setd1a, Vps13a, Mycbp2, Tbc1d2b, Rsl1, Pnpla3, Cd2bp2, Irf2bp2, Irak1, Opa1,
Rragd, Rmnd5b, Adora3, Bok, Diaph2, Rabif, Arb2a, Sirt7, Hspb6, Lrrc1, Hacl2, Lepr, Fam53b, Ifit1bl1, Rala, Ube3a, Mitd1, Alkbh7, Niban1, Gbx2, Ces2c, Serpinb9c, Coa5, Gm11042, Ift52,
Gipc1, Fos, Eef1akmt1, Rundc3a, Nxpe5, Lefty1, Drg1, Rc3h2, Commd10, Tox, Trim35, Ltc4s, Epb41l1, Wdr24, Pip4k2b, Pan2, Epb41l2, Bloc1s6, Cdca7, Mrps11, Slc22a23, Lrrc8b, P4ha2, Ggact, Tmem263,
Golph3l, Cyp2c40, Rassf2, Ube2r2, Fyco1, Map3k6, Krt75, Arid4b, Kctd6, Tnfaip8l2, Tent5d, Ppp1r3c, Lsm12, Hao1, Myadm, Cdk14, Mroh8, Zkscan8, Cd38, Myh13, Meox1, Paxx, Usp37, Tprg1l, Neil1,
Pkn2, Oma1, Cmss1, Dele1, Xdh, Ncf1, Rps3, Vmn1r178, Adm, Nmnat2, Ino80b, Lamb3, Tmx4, Nkiras2, Tnr, Sult1a1, Gm37988, Jtb, Cobll1, Rnaseh2a, Cdk17, Rhot2, C2cd3, Cltb, Sdhaf2,
Ctdspl, B4galt2, Ndufv3, Nbr1, Gucy2e, Ankzf1, Dab2, Zfp384, Zfp868, Wdr45b, Grn, Bbs5, B4galt4, Prox2, Kif1a, Cep57l1, Wdfy3, Adamts15, Psat1, Dnaja1, Nup50, Cuta, Dcps, Zfp428, Cttn,
Slc35d1, Arhgap19, Kng1, Cbx5, Cd320, Lrp10, Hoxc5, Aspm, Zfp623, Exoc3, Galnt11, Abcc2, Cped1, Fkbp5, Zfp637, Fuca1, Plekhb1, L3mbtl3, Nrbf2, Ccdc71l, Cyp27a1, Kcnk5, Isyna1, Atp23, Gpn1,
Olfml2b, Gpr151, Trip12, Or7h8, Psd3, Ank1, Mmp17, Yjefn3, Foxs1, Slc10a6, Diras2, Adss2, Ddi2, Srpx, Frs3, Wsb1, Rad21l, Fshb, Apon, Itga8, Dtna, Gm5113, Mc5r, Wdr6, Itgb1bp1,
Aloxe3, Or10q1, Prdm11, Camk2n1, Foxf1, Bcl2a1d, Lrrc45, Mmp14, Ccdc85a, Me2, Ndufb10, Or8b35, Akap11, Pex5, Ccsap, Ptch2, Mei1, Tnfsf10, Fkbp2, Ten1, Sgcd, Gpx2, Prrt4, Clrn3, Npvf,
Gja5, Rbm28, Clpx, Or5an1c, Atp6v1d, Slc7a5, Cldn4, 2310061I04Rik, Txnl4a, Nemp1, Tent5b, Far1, Gm5468, Zc2hc1b, Sass6, Asb11, Suco, Zfp318, Dnai2, Ddr2, Myh6, Oas1b, Teddm2, Uaca, Psmb10,
Sdccag8, Or4c104, Eif3a, Slc6a21, Gm10778, Eif4enif1, Vipr1, Elf1, Gm15737, Nckap5, Rnase2a, Efnb1, Cyp3a13, Ppp3cb, Zfp334, Ebf2, Upf3b, Selenos, Sirt4, Slc46a1, Syngap1, Rab4a, Ccnf, Vmn1r12, Cul4b,
Srgap2, Mnd1, Pip4p1, Dctpp1, Ttr, Chil3, Cln8, Fbln5, Coq8a, Cfap410, Jpt1, Rpp25, Rap1b, B4galt7, Entrep2, Myg1, Sh2b3, Mrrf, Cstf2, Hexb, Rbx1, Ermp1, Appbp2, Or51a6, Zbtb25,
Mrps24, Nt5dc3, Bst1, Nmnat3, Rplp1, Cma2, Gnaq, Nlrp4b, Kat6a, Zfp280b, R3hdm2, Gprasp3, Ccdc126, Sting1, Atp5mj, Zfp36, Slc6a11, Ctcf, Aimp2, Grm7, Klk7, Brd4, Il19, Xpa, Gsk3a,
Uqcrc2, Coro1c, Gm21954, Ankmy1, H2ac23, Echdc3, Anxa6, Asphd2, Ccdc62, Clec11a, Ccn2, Atg7, Zbed6, Ppm1g, Cdiptos, Tmx2, Myl2, Serhl, Hltf, H2-Q4, Prdm16, Dusp5, Fuom, Timp3, Zfp708,
Atpaf2, Ddx46, Hspg2, Mecp2, Ifit1bl2, Jkamp, Ddx47, Id4, Ptpn12, B9d2, Rell1, Clp1, Ube2h, Tank, Nim1k, Cd3e, Fcsk, Golga7b, Tmem120a, Itch, Smo, Cpeb4, Edf1, Prr5, Sertad2,
Mgst1, Hlx, Cdk10, Jph2, Qtman, Ndst1, Tomm6, Rorb, Fhdc1, Mboat1, Mef2a, Prodh, Rbm47, Nsfl1c, Tmtc1, Napg, Col17a1, Igfbp6, C3ar1, Ran, Ppp6r2, Ica1l, Cnr2, Zfp777, Pex3,
Ext1, Nudt13, Igf1r, Ing5, Tlr3, Sphk2, Casp14, Vti1a, Ralgps1, H2ac13, Rtraf, Tsr1, Ash1l, Arl6, Il20rb, Unc93a2, Dpp9, Cpne9, Ckap2l, Prickle2, Dnajb11, Rnf103, Anapc10, Arhgef6, Sgpl1,
Tfrc, Tifa, Ggt6, Tbc1d7, Nusap1, Or5ak20, Psmd4, Ca12, Tfb2m, Ppp1r27, Lhfpl3, Nucleolin, Or5b119, Capn15, Ryk, Ttn, Lpcat3, Hhat, Trim7, Ighv1-67, Imp4, Uba3, Ttyh1, Mau2, Kplce,
Mtnd3, Chaf1a, Glrx, Tjp1, Twist1, Pin1, Vcp, Glt6d2, S1pr1, Nedd4l, Dnajb6, Hormad2, Glipr1l2, Rpl27a, Mafg, Zfp13, Tiparp, Tmem161b, Cox7a1, Hemk1, Sugct, Cdca2, Chpf2, Kcnh1, Phb1,
A130051J06Rik, Nme9, S100a8, Sh3tc1, Tnnt2, Nudt17, Spag1, Dhrs7, Tle4, Ca9, H2-T27, Adgrg6, Traf1, Usp18, Ak6, Lztfl1, Usp45, Sirpb1c, Tg, St6gal1, Ighv15-2, Cks2, Smc5, Nktr, Sdc3,
Hnrnpd, Tbc1d13, Ifngr1, Cd47, Sptbn4, Snapin, Nrsn1, Ms4a18, 2310057M21Rik, Kdm7a, Brix1, Zfp300, Or6c66, Tmc5, Tmf1, Aadac, Dus4l, Camk2a, Shox2, Il25, Caln1, Khdrbs2, Ets2, Parg, Ifitm5,
Rsad2, Ercc5, Nudcd1, Nedd1, Atf2, Lrrc39, Vipas39, Ppm1a, Arhgef26, Rhbdl2, Parva, Itm2b, Plcb2, Adh6a, Acad12, Ankrd42, Dcn, Il23r, Klhdc8a, Usp32, Otud6b, Foxp1, Ralgds, Cyc1, Impa2,
Rnf113a2, Natd1, Irgq, Slc25a26, Selplg, Ndufa3, Brca2, Pkmyt1, Vps50, Fam149b, Dgkh, Pcgf1, Pprc1, Slc38a11, Atp1a3, Cyp4b1, Gm19426, Peli3, Sult6b1, Slc7a4, Dop1a, Zc3h12b, Cldn12, Gm21972, Slc25a44,
Slc22a20, Lrp5, Vmn2r110, Adgra2, Cfp, Adamtsl3, Atp1a2, Zzef1, Snrnp40, Baz2a, Dnajc22, Arl2, Hcn1, Uevld, Rpl15, Acot2, Emg1, Zfp972, Osbpl1a, Rbm12, Fkbp11, Ephb2, Cxcl12, Herpud1, Ess2,
Mapk1, Copz1, Igkv4-71, Myo1e, Ncbp3, Synpo, Mideas, Clptm1l, Cdhr2, BC025920, E2f8, Usp15, Mfap3, Zfp1003, Abcb11, Inppl1, Cflar, Fbxo48, Thap4, Afg3l1, Aqp12, Plekhm3, Dennd1b, Tlcd3a, Cd70,
Nsmce2, Tfap2c, Stard9, Osbpl5, Hat1, Ptrhd1, Mospd1, Hopx, Zfp574, Fgf9, Tbcb, Atp1a1, C1qtnf5, Rdh16f1, Adra1d, Elovl6, Cobl, Tbc1d9b, Or4a47, Gpr15lg, Phip, Flot2, Eif4a2, Chaf1b, Cyp4f16,
Spryd3, Cox4i2, Cimip3, Slc38a9, Zbtb40, Ccdc86, Cnpy2, Mindy4b-ps, Ankrd46, Gk, Fam180a, Nrarp, Pgpep1, Qrsl1, Slc2a4, Vtn, Gstt2, B3glct, Ndc1, Med30, Slc12a6, Foxred2, Chrnb2, Rpgrip1, Vwa3b,
Gls, Hoxc12, Mxd1, Dnajb4, Pip5k1a, Kdelr2, Arpc5l, Pde1a, Fancl, Slc27a2, Alkbh8, Relch, Mon1a, Il1rap, Tmem185b, Veph1, Ripk1, Ctbp2, Ppp6r1, Pusl1, Got2, Tmem64, Gphr, Lactb2, Creld1,
B4galt5, Rad18, Vmn1r219, Gpnmb, Or5k1b, Kif17, Cr2, Nuak2, Maf, Krtap12-21, Atp6v0a2, Eif3g, Tspyl2, Rapgef1, Kdm2b, Dcaf13, Abitram, Zfp345, Lin52, Cpsf6, Morn3, Eif3j2, Cdk5rap1, Stard4, Clrn1,
Fv1, Elp5, Or8k24, Scai, Mnmip1, Taf13, Stam2, Prkab2, Wnt10a, Zfp646, Kiaa0895, Sfmbt2, Gpat4, Sprr4, Map3k3, Slc7a12, Tekt1, Fzd3, Igkv3-1, Senp5, Inmt, Psmc3ip, R3hdml, Gm42421, Gzf1,
Fmo4, Greb1l, Praf2, Tor1b, Acap2, Or5d47, Esco2, Trappc9, Tpk1, Arhgef18, Rnh1, Prag1, Nol12, Slc40a1, Gdpd4, Nos1ap, Evi5l, Tmem259, Fggy, Slc38a7, Maip1, Hgsnat, Cfap299, Macrod1, Tsc22d4,
Cd2ap, Fyn, Sos1, Amhr2, Coro1a, Npnt, Cnot6l, Tsnax, Asah2, Syncrip, Vnn1, Ces1e, Bmx, Kdm1a, Tex2, Col15a1, Psap, Usp8, Fbxw8, Bnipl, Zc3hav1, Lrtm1, Fbxo2, Pradc1, Irf2,
Zfp866, Isg15, Pafah1b1, Septin9, Casp3, Pdha2, Pde6c, Smyd5, Eef1g, Dph7, Psme2, Ubl7, Gpatch2, Ifnar2, Gm9961, Zfp292, Tanc1, Adck5, Tsc1, Pou2f2, Prss32, Ddx17, Gpr63, Cd151, Tas2r123,
Pi4ka, Trem1, Rap2a, Entpd8, Dyrk1b, Polr3g, A630001G21Rik, Lig3, Irf4, Ghdc, Thsd7a, Serpini1, Tmem186, Col27a1, Rnf185, Supt16, Gm5431, Wars2, Rbmx2, Jam2, Ercc8, Plppr2, Lrrtm3, Pate1, Wdr64,
Cip2a, Vps35l, Anp32b, Prkag1, Apaf1, Fam219a, Srp72, Il22ra1, Smim19, Akap8, Adcyap1, Slc13a4, Ciart, Katna1, C2cd2l, Ildr1, Gm20918, Cdr2l, Triap1, Sugp1, Mapk3, Whrn, Ints1, Hdac8, Poll,
Gm20403, Zfp691, Nsun4, Ca10, Gbf1, Zp1, Dcakd, Ldhb, Tspan6, Il6st, Cavin2, Tek, Ankrd16, Lrrc75a, Ucp2, Il1rl2, Ppp2r3a, Vmn1r226, Nap1l1, Psmd2, Rpusd1, Ppp1r8, Phf21b, Iqcb1, Snx31,
Syna, Pilrb1, Hoxa9, Ddx28, Scn2b, Acp6, Eml3, Slc5a7, Tcim, Rnpep, Zfp956, Spdl1, Gm10563, Met, Tspan13, Camsap1, Sall2, Tmem102, Bmp8a, Kntc1, Ppfia1, Stard5, Marchf8, Pola1, Hif3a,
Itpr3, Naa50, Pole, Nlrp9b, Pcbp3, Polr2b, Mindy3, Ythdf1, H2ac20, Spint4, Aoah, Ube2w, Gtpbp4, Nop16, Nol9, Csrp2, Unc50, Sncb, Zc3h18, Adra1a, Pip4k2a, Parp4, Tnks, Fam135a, Invs,
Rasl11b, Mro, Strn4, Npcd, Igkv6-32, Traf2, Fbxl8, Itsn1, Sp1, Cd27, Ca5b, Atg5, Cyp2c70, Ndufs6, Or4a78, Egr3, Or2d2, Rab3a, Uncx, Capn1, Clcn7, Wdfy2, Bad, Slc6a12, Rpl28,
Dyrk2, Rab37, Eif1ax, Scarb2, Col28a1, Tpi1, Slc67a1, H2-T25, Rwdd2b, Prrc2c, Ppil2, Ptch1, Fam114a1, Rfc3, Zmynd8, Pglyrp4, Spata24, Or4c121, Wdr86, Cse1l, Mb21d2, Cnih1, As3mt, Scn2a, Slc30a1,
Trappc6b, Tor1aip2, Prg2, Tcirg1, Kxd1, Actl7a, S100a16, Kti12, Ralgapb, Birc5, Gss, Decr2, Suox, Ints2, Nae1, Med14, Plekhg2, Morn2, Swsap1, Tjp2, Gm42906, Dctn3, Eif1a, Med13l, Zfp566,
Sbno1, Pdcd6, Wasl, Tox4, Clec7a, Wls, Cgn, Poli, Cenpn, Mrps35, Atrip, Sox17, Snurf, Ppargc1a, Nsun5, Gtpbp1, Psg21, Or6c209, Ugt2b35, Rdm1, Nipal2, Acvr1c, Ss18, Or51a5, Fam168b,
Per2, Akr1b8, Fam110c, Ly6g6c, Tmc1, Ccdc47, Oacyl, Clptm1, Etaa1, Hip1, Hid1, Elmo1, Lamtor1, Immp1l, H3c1, Mrpl36, Aqp9, Rasgrp2, Gm17364, Spata9, Stk39, Atp5f1e, Fam47e, Frem1, Pigg,
Tnip1, Bicdl1, Clic4, Ndufaf4, Tpst1, Tbx6, F8, Top1, Gpr137, Kri1, Snrpd2, Vcpkmt, Fbxl6, Ube2dnl2, Trps1, Trav21-dv12, Slc25a42, Pon3, Dicer1, Grk1, Dlat, Laptm5, Astn1, Ywhag, Habp2,
Sumf2, Hirip3, Tvp23b, Cpn2, G3bp2, Nr2e1, Slc9d1, Mrpl17, Erich4, Spdye4c, Setdb2, Cnot6, Tmub2, Paf1, Eif4ebp1, Pdia5, Phgr1, Mb, Bud31, Ptbp1, Rnf169, Lrrc30, Trbv12-1, Zfp40, Ccdc89,
Lrrcc1, Dmxl2, Rpl14, Tesk1, Or6b6, Mark2, Smim7, Heatr1, Dnajc5, Ppp1r42, Igkv3-9, Klrd1, Ogg1, Mrpl51, Ankrd66, Ube2g1, Metap1d, Spink4, Slc11a1, C1qtnf3, Rsf1, Uqcc2, Tlr9, Kiaa0100, Wdr43,
Pip5k1b, Oxa1l, Chic2, Mast4, Dusp23, Atpsckmt, 4930503B20Rik, Letmd1, Pcif1, Lrrc8d, Ephx4, Poc5, Tmem177, Serp1, F2r, Abcb1a, 2310079G19Rik, Zfp458, Taok2, Arl14ep, Lins1, Tmigd3, U2af1, Hey2, H2ac15,
Cpb1, Fndc4, Prodh2, Mpp3, Herc6, Bmf, Ppp2r5b, Btnl6, Tbc1d20, Myc, Mrpl24, Atp5mf, Ddc, Rab33b, Gm37240, Laptm4a, Rps24, Ubap1, Mrps7, Gabpb2, Pvr, Rps28, Hs3st6, Il1rn, Chit1,
Gm20390, Trp53inp2, Polr1d, Pfdn4, Aicda, Timm44, Dph6, Pm20d2, Hspa1l, Scrn3, Gm10941, Rhebl1, Crybg2, Hspa9, Elovl5, Ckap5, Zfp605, Tdp2, Map3k2, Usf1, Pdcd4, Dnmt3b, Psd4, Nsun6, Rhov,
Cdc42bpb, Derpc, Keap1, Ssu2, Fer, Noc2l, Akap8l, Ssr4, Ptpn1, Inka2, Cplx1, Vangl1, Galnt10, Syce1, Cyb561, Plekhs1, Ndrg1, Fam20b, Gadd45g, Trafd1, Chchd2, Pars2, Anxa11, Ccar1, Iqsec1,
Pln, Toporsl, Faf2, Armh1, Zfp142, Pmpcb, Prmt5, Stxbp3, Ift22, Tgds, Tpd52l1, Cnbd2, Gale, Uprt, Ccdc171, Mrpl12, Col5a3, Serpine2, Gpr21, Gin1, Afdn, Cbx6, Ifrd1, Rnft2, Paqr3,
Pias3, Abhd3, Styxl2, Cdt1, Ddx50, Borcs6, Prss46, Slc26a11, D130043K22Rik, Sbf1, Rad51d, Slc25a10, Stk16, Mib2, Ppy, Ift122, Cd160, Defb39, Tbc1d12, Kif1c, Serpinb9b, Cited2, Soat1, Tmod4, Cyp2b19,
Rnf151, Cnep1r1, Wfdc10, Slfnl1, Numb, Rpl22, Ppox, Wdr75, Tinf2, Mxi1, Ugt2b5, Ccl9, Ulk2, Trmt13, Aaas, Glrx3, Pappa, Rnf144b, Hs6st1, Pdzrn3, Hpgds, Atosa, Tprkb, Pcx, Coq9,
Serpine1, Rps5, Ehmt1, Pex13, Pomp, Slc30a5, Tshr, Asrgl1, Hspb2, Map2k2, Rpl30, Adam8, Tmem14a, Lias, Ppp2r3c, Dpysl4, Farp2, Slc28a3, Or51a7, Bmpr1b, Lbh, Cmc2, Phlpp1, Lhfpl2, Cst5,
Mesp1, Uck2, Nbea, Rhobtb2, Psmd14, Gosr1, Vwa7, Fbxo22, Rnf26, Bpgm, Gnpat, Sec13, Yif1a, Calcr, Ank, Rpl7l1, Micos10, Snx17, Acad10, Trmt1l, Ogfod1, Tmt1a2, Tars1, Efl1, Tbk1,
Cyp2c29, Zbtb43, Wfdc6a, Zfp213, Zfp358, Lpp, Pced1a, Pdzd2, Igfbp2, St6galnac4, Tigd4, Kifc5b, Ndufv1, Sema6b, Vmn2r109, Omp, Enah, Prpf40b, Pdhb, Bmpr1a, Chchd7, Enkd1, Eef1akmt2, Ncaph, Snx9,
E2f6, Lhx8, Hps5, Als2, Hsd3b6, Cdkal1, Polk, Myl12a, Rcbtb2, Polr3h, Nrip2, Shcbp1, Timm21, Gpatch8, Gm21721, Cys1, Ssr1, Chid1, Tti1, Papolg, Or10z1, Arap2, Zfhx2, Twsg1, Ugdh,
Zc3h13, Slit1, Hsf2bp, Timm9, Lrrc3c, Upk3a, Tgfbr2, Tbl2, Fhip1b, Terf2, Mfge8, Dctn1, Cd5, Mospd2, P3r3urf, Lekr1, Reep3, Zfp760, Mroh3, Myd88, Zfp652, Rbmxl2, Nr2e3, Mmp8, Cct5,
Rlim, Tas1r1, Atp11a, Asz1, S100a6, Copb1, Nlrx1, Stk4, Akap10, Gm4952, Slc31a1, Vta1, Nop58, Ssbp2, S100pbp, Cinp, Cyren, C1qbp, Gpsm2, Srgap1, Jmy, Sema4g, Scarb1, Sptssb, Gzmc,
Pnp, Slc35g3, Cubn, Pcnx2, Fam90a1b, Dcaf17, Stradb, Mndal, Crygc, Aars1, Synj2, Wrn, Kcne4, Klhl28, Slc3a1, Mtnd5, H2bc21, Cpa2, Srrm3, Asnsd1, Plcg1, Sh3d19, Pheta2, BC049762, Dnajc5b,
Golim4, Spsb1, Dpy19l2, Arhgef16, Prl8a1, Vmn2r74, Col6a3, Acsl4, Zfp998, Nck2, Mpv17l, Tada2b, Plekha4, Arhgap9, Mad2l2, Ociad2, Spta1, Tut7, H1f3, Idh2, Slit2, Tmem123, Pdk1, Lrrc69, Gan,
Ap1b1, Cipc, 1700102P08Rik, Pkia, Prob1, Ntan1, Haus3, Cggbp1, Themis3, Qsox1, Lin9, Slc60a2b, Hsd17b11, Lnx2, Triobp, Gm6020, Fcrlb, Qtrt1, Inhbc, Rab30, Ptgr3, Snrnp35, Hfm1, H1f1, Rps15,
Fbln2, Rabep2, Zfp26, Tex9, Sema3b, Ptx3, Frmpd1, Pgd, Slamf1, Gnas, C1galt1c1, Arhgap1, Gsg1l, Lama2, Fhl3, Med12l, Slc23a3, Gm527, Zfc3h1, Zar1, Blzf1, Ifnl3, Hsd17b6, Angptl8, Epcam,
Efcab9, Esrra, Raly, Tnfaip2, Ccdc136, Pax4, Gpam, Erbb3, Bcl7c, Btbd19, Ewsr1, Pspc1, Mterf3, Rhot1, Rfx3, Capza1, Ikzf2, Myl9, Sult2b1, Zfp976, Mapk1ip1, Rufy1, 2700049A03Rik, H1f2, Emc1,
Rfx6, Bri3bp, Hyal2, Oaz1, Hdlbp, Ubxn4, Mtor, Psme1, Nup210, Slc17a6, Tmem185a, Grem2, Pear1, Cacna1d, Ush1g, Pde7b, Elovl4, Fahd2a, Tnfrsf23, Txndc8, Or9i2, H2ac12, Nfkbie, Ttc21b, Brip1,
Snrpg, Krit1, Krt40, Bcl3, Spaca7b, Sltm, Popdc3, Cep120, Zbtb7c, Naglu, Ighv1-31, Cenpu, Mtif3, Rgs21, Plagl2, Polr1a, Atp5f1a, Rpl34, Fadd, Foxn2, D3Ertd751e, Ereg, U2surp, Rtp1, Hoxb3,
P2ry14, Cpvl, Atp6v1b2, N4bp2l2, Inca1, Rrs1, Mtmr10, Colec12, Cdk5rap2, Washc4, Or10ag52, Slc5a9, Sirpb1b, Gpatch11, Wdr93, Zfp277, Odr4, Zscan30, Mib1, Zmym2, Cnksr3, Kel, Dkc1, Mtarc2, Sgcz,
Foxa2, Zfp280d, Tex30, Slc7a10, Or11h23, Spata20, Cd72, Ecd, Adam17, Mbnl2, Rtcb, Med29, Fam53a, Tomm20, Kmt5b, Gm10801, Zbtb20, Cyp51, Nfatc2, Tap1, Zfp239, Hrh1, Tceal1, Ifi44, Acat3,
Pde2a, Zup1, Gab1, Mrpl54, Prdm10, Inha, Slc22a19, Tm2d1, Cpsf3, Ski, Ccr9, Cops4, Lta4h, Eea1, Ror1, Muc13, Flt1, Prkci, Chrna4, Enpp1, Prr3, Zkscan4, Rps19, Mrpl41, Krt28,
Ffar4, Herc3, Gm6658, Sdf2l1, Fam169b, A430033K04Rik, Arl14epl, Tusc3, Ppp6c, Flrt3, Lrrfip1, Tyw3, Rnf19a, Msh4, Wdr36, Ppm1b, Uqcc3, Cenpi, Ccdc141, Ptpn7, Lage3, Rnf113a1, St7, Nadk2, Dcaf15,
Scube1, Phf13, Zfp1004, C1ql4, Ndufa10, Mmp24, Ss18l2, Pilrb2, Rab1b, Gm17268, Sp2, Or6n1, Coq6, Sstr2, Trp53bp1, Sephs2, Enpp6, Cyp20a1, Rint1, Bdp1, Ccdc3, Maml3, Cenpf, Ifitm2, Agbl5,
Acot11, Trim40, Rbm26, Stap2, Lmntd2, Pecr, Smdt1, Dlx6, Epm2a, Ahsa1, Kdm5d, Tcof1, Col5a2, Plekhg6, Garin1a, Ckap2, Cdip1, Ca14, Elf5, Srcap, Bcl2l13, Adamts5, Cmtm3, Pald1, Mterf1b,
Lrig3, Nle1, Adam12, Vsig8, Erg28, Hnrnpa0, Myo1f, Sppl2b, Abhd12, Ssrp1, Gm11168, Dhx16, Fgb, Misp, Ccdc154, Mapk7, Mical3, Inafm2, Rab10, Lrba, Or1af1, Ubfd1, Prkaa1, Wdr41, Tmem11,
Cblc, Etv6, Vps4b, Prss21, Slc2a3, Fgr, Zfp128, Fcer1g, Cgref1, Gtf3c1, Aldh1l1, Slc16a3, Cntn4, Erich1, Wars1, Amotl2, Cfap77, Hsh2d, Irf3, Cept1, Gga3, Ppp1r13l, Rpl8, Slc9a9, Pdgfb,
Nudt16l1, Afg1l, Abhd17a, Rgp1, Elp2, Slc1a5, Kcnk6, Tmed10, Rnd2, Lemd3, Dnajc8, Duoxa1, Plscr4, Anapc13, Lmnb1, Ncf4, Sipa1, Entpd2, Rad54l2, Angpt4, Ankrd7, Lmbrd1, Vcf1, Chchd1, Pid1,
Dusp14, Fgd6, Pde5a, Tmem68, Dnajc6, Axin2, Iqcj, Rab11a, Or4c102, Helz, Eef1a1, Rdh11, Slf1, Cdc25b, Or8b47, Meis1, Abhd6, Wdr19, B230307C23Rik, Slc75a1, Oas1a, Mrpl50, Setd3, Gng8, Ppm1n,
Tet1, Pnisr, Tmco4, Stim2, Nptn, Tha1, 1700056E22Rik, Or5w22, Spata6l, Riox2, Tspan8, Rab2b, F13a1, Sgms2, Amigo3, Ppl, Rxra, Ceacam12, Ipo13, Mob3b, Lair1, Zc2hc1a, Rtn3, Pbdc1, Plxna2,
Camta2, Fcgrt, Ifna4, Gle1, Aldh1a1, Tead2, Ier3ip1, Pex7, Cops3, Spryd4, St8sia4, Gtf2h1, Hc, Lactbl1, Prkcsh, Snx8, Rnase10, Lce1j, Pex19, Hycc1, Gm21976, Gm11733, Mtmr3, Ube2i, Ccdc68,
Cpsf4l, Sema5a, Myl4, Plekha3, Zfpm1, Pcnx3, Prorsd1, Or5m3, Ppp2r2a, Ccdc148, Muc17, Mpc2, Ric3, Tuba1b, Atf6, Ube2q2, Tmem154, Cabin1, Hs1bp3, AB124611, Itpr1, Cd8a, Samm50, Aak1, Gbp9,
Gatc, Oga, Prl7b1, Nme6, Gria1, Donson, Optc, Defb46, Gm9949, Alas1, Cfd, Ccdc117, Rin1, Or5w17, Tmem248, Knstrn, Tlr8, Aurka, Klc1, Mroh4, Gstt1, Wrap53, Eif4b, Defb43, Slc37a4,
Itpripl2, Extl3, Tnfsf13b, Clcf1, Peli1, Fxr2, Gck, Foxq1, Tgfbr3, Scgb1c1, Sucnr1, Rln1, Chac1, Ctss, Mbd4, Akain1, Igkv4-78, Mospd3, Mocs1, Cyth2, Gm20696, Kyat1, Mtrf1, Or1n1, Dbf4,
Tapbpl, Cxcl17, Mapkapk5, Tymp, Wdr11, Cdkl2, Klb, Polr1c, Inka1, Cdc25a, Plekhf2, Hsf1, Gper1, Flnc, Rpl13a, Tor1a, Scn3a, Selenok, Nampt, Dapk1, P2rx3, Rtel1, Cp, Armcx5, Pitpna,
Nup205, Zbtb9, Aurkaip1, Ncald, Tceanc, Cdpf1, Prss58, Zfp74, Krt77, Cpsf1, Agmo, Ezh1, Ncam1, Slc17a4, Angptl3, Cgas, Mpp2, Nr1i3, Numa1, Dab2ip, Clec4b1, Smim13, Or11g25, Scg3, Rps3a1,
Nrp2, Brd7, Rps27a, Galnt2, Tex50, Mycbp, Erlin1, Usp46, Cemip, Pabpn1, Nckap1, Pdlim1, Eef2, Rilpl2, Zfp800, Nhlrc1, Igkv8-28, Slc30a9, Zfp113, Dppa4, 1700003F12Rik, Slc8a1, Tra2a, Mmd, Srp9,
Cdh24, Nav1, Slc43a3, Sptb, Zmynd15, Tssk6, Opcml, Eeig2, Fam221b, Gpr180, Casp4, Ube2j1, Rwdd4a, Cd14, Gm21974, Gm43302, Rps6ka5, Lpl, Erp44, Ncs1, Snx25, Zfyve26, Vkorc1l1, Map3k7cl, Tnnt1,
Tbcd, Spmap2l, Spdye4a, Itgb5, Map3k10, Foxi3, Os9, Nfkbil1, Dgki, Ptgr2, Mff, Klhl42, Ndufa9, Efcab6, Dnaaf8, Actr8, Xrcc6, Zfx, Tnfsf18, Polr1g, Hnrnph2, Tmem19, Nod1, Lgalsl, Pclo,
Cog1, Borcs7, Anapc5, Rnd1, Saxo6, Gstm7, Mfsd11, Glul, Mob4, Usp44, Scnm1, Rnf149, Mtnd1, Mcat, Ifna13, Gm11437, Zfyve27, Ftsj1, P4ha1, Nme7, Osbpl3, Eya1, Acy1, Crebrf, Ms4a20,
Mlst8, Lsm14b, Pam, Nol11, Nrbp1, Asphd1, Phf3, Yars1, Dars2, Kcnq3, Il1f9, Serbp1, Pi15, Lgi4, Btf3l4, Traip, Git1, Ifi211, Acod1, Tmppe, Camsap2, Bbs2, Slc35e4, Gli1, Pip4k2c,
Vwa5a, Mab21l1, Gprc5a, Pdcd7, Rbm14, Trbv14, 2010315B03Rik, Tmem233, Rps6ka6, Tac1, Tmem38b, Scimp, Nckap5l, Galr2, Acot1, Gfra1, Apol6, Crebzf, Tmem67, Golph3, Or10ac1, Or52e15, Or4a77, Zfp410, Mcl1,
Gcfc2, Lhfpl7, Cand2, Msh2, Klhl38, Cert1, Nodal, Polg2, Gm28036, Or12e13, Aqp3, Phax, Klf9, Snrpb, Tm7sf2, Map3k11, Or9g19, Fam185a, Cdk5rap3, Lrp1, Spon2, Zfp971, Svopl, Pabpc4l, Map3k4,
Tmem126b, Acaa1a, Zranb3, Zfp639, Yaf2, Armcx2, Cyp2c54, Tnk1, Arhgef10l, Fbln7, Nadk, Hus1, F10, Ccdc122, Ano6, Abcf2, Gramd2a, Ptprg, Dip2b, Fbxw27, Ugt2a1, Tax1bp1, Dnah17, Lima1, Tamalin,
Slc39a14, Gm2a, Zfp1002, Cd274, Ocrl, Thada, Hbegf, Cog2, Trpv2, Fabp6, H2aj, Slc68a1, Slc61a1, Nlrp2, Dlx2, Tkt, Cenpx, Slc1a4, Gm3404, Ikbke, Gnat2, Tnrc6a, Vars2, Ndufb6, Copz2,
Mecr, Gm9996, Gapdh, Reg3d, Ccl27a, Lifr, Cog8, Hes7, Rpl35, Washc1, Bzw2, Bod1, Ghrh, Supt20, Mttp, Sap25, Dok4, Adck2, Thbs3, Slc52a2, Trim3, Timm17b, Atf7ip, Cacnb1, Lsm11,
Ubald2, Slc7a2, Fam107b, Timm8a1, Fh1, Mllt10, Ndrg3, Ncf2, Egfl7, Oxr1, Or5w19, Cblif, Spaca4, Tnfsf14, Kcnt2, Naa16, Map2k4, Or6c8b, Esam, Ift70a2, Ifnlr1, Mlxip, Mcrs1, Kctd12, Gm826,
Lratd2, Plcd3, Rtl8b, Hadh, Mogat1, Pdha1, Spatc1l, Rsbn1, Prx, Tsacc, Rps4x, Cd55, Tnfsf11, Epop, Ddx27, Parp11, Hnf1a, Ttc8, Dcbld2, Mvb12b, Faxdc2, Aga, Zmynd12, Naa60, Slc39a8,
Ap4s1, Maea, Aspg, Bak1, Fam8a1, Supt3, Myh10, Nsg1, Hexa, Uhrf1, Wdr74, Smpd5, Arhgef12, Smox, Kifbp, Ube2d2b, Parp8, Palld, Cables2, Slc26a8, Gypc, Zgrf1, Gzme, Il4ra, Slc9b1,
Tmem179b, Slc10a3, Ncbp1, Cldn3, Prpf4b, Cyfip2, Gemin6, Prss16, Ccn3, Mbtps2, Gpsm3, Cpa3, Exoc7, Faap20, Zfp248, Malrd1, Srsf10, Sbno2, Fra10ac1, Rwdd2a, Wasf2, Mreg, Ppm1d, Bscl2, Cdyl2,
Ccdc191, Mmgt2, Atl3, Ptpre, Tmem165, Csn1s2a, Snu13, Sowahb, Ch25h, Grcc10, Yipf3, Rgs19, Susd4, Or5p78, Siral2, Zfp36l2, Krt25, Rfxap, Eif2ak2, Plekhb2, Trim26, Krt19, Rgl1, Kif9, Tbl3,
Rtl3, Rnf213, Hcn2, Pcdhb14, Or11h4b, Elapor1, Ppp1r9b, Actr2, Nsun2, Ttc33, Khsrp, H1f10, Coa7, Mtch1, Pla1a, Rchy1, Or2ak6, Dut, Or6c214, Timd2, Tarbp1, Ark2c, Tiam2, Adgrf3, Dpf1,
Arhgap30, Lrpap1, Cfap61, Il7, Ranbp1, Pla2g4a, Smg6, Ccdc38, Hnrnpll, Exd1, Plac8, Utp6, Wdr44, Shmt2, Ndc80, Tmem53, L3hypdh, Defb37, Gjb1, Cebpg, Drd4, Vcl, Slc30a7, Nek8, Fbxo21,
Kdsr, Cerkl, Aox3, Psmb7, Zfp598, Or5b24, Tm9sf2, Rxfp3, Dnm3, Mchr1, Ptchd3, Adgrg2, Pla2g2c, Chordc1, Cyct, Atp1b3, Scfd2, Acss3, Larp7, Tns2, Aox1, Ndufa5, Shcbp1l, Clmp, Mras,
Ctdspl2, Dpp4, Ccdc61, Art3, Rpa1, Nupr2, Or51a25, Adamts1, Anapc15, Cytip, Gm10549, Tmem237, Ap2b1, Csnk1a1, Timp1, Abcb8, Or51l1, Stam, Palm, Dpy19l3, Setd1b, Lcp1, Acat1, Yae1d1, Abt1,
Rgs2, Btbd7, Nudt3, Ercc6l, Sytl3, AA986860, Dzip1, Micu1, Hal, Htr1b, Inhca, Zfp568, Anks1b, Mlkl, Or4f4b, Gadd45b, Tmem184a, Rab3gap1, Acrbp, Kctd3, Ugcg, Mgam, Eef1akmt3, Bin2, Ms4a5,
Klhl15, Srbd1, Tzmp1, Ska3, Flrt2, Rpp30, Cfap157, Fam32a, Zbtb41, Lpar2, Fundc1, Rnf212, Atm, Nup153, Slc35a1, Slc12a3, Dcp1a, Pabpc1l, 4930523C07Rik, Cebpzos, Krcc1, Eif3m, Dock3, Ino80d, Lmf1,
Lrrc9, Miip, Rnf11, Acad11, Pde4a, Rnf2, Mapk9, Elovl1, Yy1, Slc31a2, Nags, Usp12, Prr5l, Ldaf1, Mtfr1l, Epc1, Fbxo9, Rhoj, Cyb5a, Vmn1r1, Aamdc, Med1, Nudt9, Emp1, Cyp4a29,
Spint2, Zfp551, Bacc1, Bbip1, Spag16, Scamp3, Adgrl2, Atic, Pcgf3, Lyn, Noct, Vamp3, Klhdc2, Syde1, Kmt2e, Lce1e, Hint1, Cks1b, Spata2, Dio3, Cd99l2, Ccdc167, Srd5a3, Strada, Fhl2,
Slc25a3, 2210017I01Rik, Arf6, Pih1d2, Pofut1, Opa3, Oasl1, Fam76a, Kif1b, Dlx1, Spire2, Ubxn6, Zkscan14, N4bp3, Isx, Ddhd2, Nexn, Cep128, Asxl1, Smad3, Dnai3, Cfap20, Hkdc1, Zfp7, Tusc2,
Plcd4, Nfia, Or4a2, Pdcd2, Pdxdc1, Or51ac3, Rin2, 4921528I07Rik, Mxra8, Micall2, Jph1, Psma7, Rab17, Wdr3, Pnma8b, Dlg3, Gap43, Lig4, Cers2, Srms, LTO1, Tbxas1, Cdk19, Cryab, Il13ra1,
Ddx10, Slc1a7, Fosl2, Wdcp, Hmg20a, Nherf4, Stkld1, Mov10l1, Spata13, Or8b4, Oit3, Grb2, Ubl5, B9d1, Zfp707, Dnajb9, Txndc16, Shmt1, Tnk2, Tmx3, Il3ra, Sdcbp, Dgka, Rspo1, Ncor2,
Ndufb9, Mfsd1, Pdik1l, Fmnl1, AW146154, Gyg1, Appl2, Tigar, Dzank1, Ighmbp2, Ppp1cc, Kif13b, Pbxip1, Arpc5, Tex38, Cdkl5, Wnt5b, Zfp846, Gadd45a, Fubp3, Trim17, Trp53, Kank2, Gmppb, Rad17,
Zbtb4, Clasrp, Dcaf4, Sephs1, Mrgprd, Gdi1, Zfyve19, Kmt5a, Msh3, Use1, Tmprss11g, Sympk, Npas2, Siah1a, Tbc1d22a, Gpr162, Unc5b, Nutf2, Cspg4b, Agps, Fbxo38, Tfcp2, Sgsh, Zdhhc9, Fam161b,
Ndufs2, Lix1, Kat14, Celsr2, Pdxk, Gm10113, Etv4, Tm9sf3, Atp5mg, Ms4a4c, A830082N09Rik, Abcg5, Mdm4, Olfml2a, Thoc2l, Dll3, Mrpl16, Or1o4, Mtnap1, Mpi, Mettl28, Stx16, Polr2a, Fam181a, Cops7a,
Or4c116, Cct6b, Ywhab, Psrc1, Trappc2l, Esrp1, Dxo, Ier5l, Ttll5, Zfp369, Sh3yl1, Rock1, Ccdc28b, Naca, Ap5s1, Orc6, Ccdc91, Tph1, Slc39a4, Dnajc14, Vps16, Wdr81, Mcm8, Aifm2, Mtfr1,
Grk2, Rps23, Kcnip2, Gfod2, Kcnrg, Tmem182, Trim13, Fn1, Grik4, Exosc7, Zfp451, Meaf6, Rtf1, Slc15a2, G2e3, Naa25, Hfe, Dnase2a, Begain, Tbc1d31, Thap11, Ank3, Rps6ka3, Hyls1, Vrk3,
Dnajc12, Cc2d2a, Spc25, Arrdc1, Zfp629, Cnrip1, Mlh1, Nsrp1, Nisch, Sec14l2, Mtrr, Tmem267, Acp3, Acp5, Sdc1, Umad1, Nfkbib, Rangap1, Fhl4, Mtus2, Ift70a1, Atxn7, Caly, Opn4, Lat,
Reep4, Gm49486, Jrk, Meak7, 1110004F10Rik, Acot13, Ccng2, Pif1, Tcea1, Zfp426, Mta2, Fam171a2, Ndufaf5, F11r, Top3a, Cby1, Agfg2, Mbnl3, Ppm1l, Cic, Rc3h1, Phykpl, Aox2, Or52e3, Fancb,
B2m, Mboat7, Stx6, Rab3d, Mettl8, Chn2, Tfpi, H2ac18, Oxnad1, Ifnl2, Mapk8ip2, Mark4, Ppm1f, Lmo7, Or51h7, Chpf, Lrfn2, Mrps21, Gpbp1, Or4c112, Pde4b, Fbxo25, Riox1, Pttg1ip2, Plxnd1,
Ak5, Samhd1, Elf3, Lamtor4, Ppp1r14d, Cds1, Serpinb6c, Mettl2, Slc5a12, Chrnb1, Hykk, Pml, Scaf8, Ngly1, Zpbp2, Serpinb1a, Ftl1, Ybx3, Id2, Atp4a, Metrn, Gm17416, Pnkd, Crygs, 4933427D14Rik,
Primpol, Pttg1, Hmgn3, Smpd3, Col3a1, Dhrs3, Usp28, Spmip2, Prss3l, Sinhcaf, Hsp90ab1, Syk, Ccbe1, Mims2, Ube2m, Bco2, Lfng, Ptp4a2, Ube2e1, Cep112, Pcyox1l, Slamf6, Ncbp2, Lrsam1, Or51l14,
Rpl22l1, Sgms1, Stx3, Defb2, Marchf7, Tnfsf13, Vmn1r167, Or4x6, Arhgdib, Sart3, Lrrc51, Uba7, Txk, Xpot, Ap1s3, Tmem245, Prim2, Cbx4, Trappc14, Spin1, Slc41a1, Pnkp, Wdr1, Hic1, Arsk,
Phc3, Ccdc74a, Dhx37, Rrbp1, Tbc1d8b, Vps35, Epn3, Tshz1, Glyr1, Dda1, Etfb, Mob2, Catspere2, Mrgbp, Flvcr2, Map4k1, Pakap, Rpap2, Xkr8, Ltk, Tubb2a, Mtx3, Lpxn, Clec9a, Fmr1,
Cyb561a3, Wfdc18, Klhl32, Mab21l3, Hexd, Prss53, Sclt1, Marveld2, Pick1, Pa2g4, Nrm, Ak4, Or5w8, Clcnkb, Nsg2, Pde7a, Brd8dc, Adam21, Prdm1, Pcdhb6, Lrrc41, Trp53inp1, Sec24c, Col12a1, Evc,
Nudt7, Tph2, Zfp68, Rmdn3, Prr15, 4930522L14Rik, Uxs1, Kdm4c, Fam91a1, Zfand6, 4933430I17Rik, Mad1l1, Erh, Med10, Glod4, Mt4, Sprr2d, Plxna3, Ebpl, Zfp110, Cep131, Dph5, Arid5a, Creg2, Phb2,
Rrn3, Mcoln3, 4930563M21Rik, Ythdc1, Gm12830, Farsa, Kif3b, Sh2d1b1, Asb8, Snx6, Zscan21, Pole3, Irak1bp1, Bicral, Melk, Apol10a, Slc15a3, Aox4, Ndufaf3, Sgcb, Cox17, Ifnk, Asb16, Cpsf4, H2ac25,
P4htm, A830005F24Rik, Tcp11l2, Hoxa10, Rab11b, Pus10, Haus8, Ca7, Fam227a, Serpinf1, Cnot8, Tma7, Folr1, Gtf2h4, Krtap7-1, Ckmt1, Spag11, Etfa, Dglucy, Kit, Spred2, Qsox2, Eln, Serpinb8, Clec2e,
Leng8, Cryz, Spink14, Rab11fip5, Rad52, Fdps, Tspan2, Rasl11a, Rangrf, 4933427D06Rik, Zfp592, Pkm, Maskbp3, Il23a, Scara3, Or14c40, Mybpc1, Slc39a1, Sf3b4, H2-Q2, Ccdc92, Ormdl1, Zfp943, Mgp, Fbxl20,
Cacng3, Ttc6, Lnpep, Mal2, D630039A03Rik, Rer1, Pck2, Krtap6-2, Parp12, Hmga1, Mettl4, Cat, Cst8, Hnrnpk, Prl3a1, Rbm8a2, Nme3, Kcnd1, Cog7, Nsl1, Ppp4r3b, Psmd9, Dppa1, Crhbp, Ccdc181,
Mtmr11, Mthfd2l, Gabpb1, Ctif, Cul5, Or52e8, Atad2, Lrwd1, S100a3, Ccdc137, Pno1, Rassf5, Eif4e1b, Tal1, Kcnj8, Synm, Mcts2, Dennd4a, Muc4, Thnsl1, Eloc, Xbp1, Npc1l1, Trim41, Gm10944,
Nfkbia, Ibtk, Igkv4-59, Ppp3r1, Sdhc, Rufy3, Prg4, Cby3, Mettl18, Trbv15, Kash5, Fry, Abca17, Nostrin, Lyar, Tsen15, Or1ab2, Igf2, Slc35b3, H1f6, Trpv6, Plod1, Aldh3a1, Manba, Trim21,
Ntaq1, Tmem214, Gbp10, Eloa, 1700010I14Rik, Rfc5, Ccnl2, Mpnd, Vps53, Nr2f1, Armcx4, Ddrgk1, Hcfc2, Rb1cc1, Tmem216, P2rx7, Gphn, Mrpl2, Ppp1r3b, Chchd3, Dnaaf10, Kdm5c, Kcna7, Pmvk, Zswim9,
Adprs, Mief1, Clec2l, C1ra, Ptov1, Elmod1, Ccnyl1, Or10ak13, Ccdc162, Dhx33, Sprr2b, Arih1, Ift88, Crcp, Snf8, Tas2r16, A530084C06Rik, Kdm5a, 1700069L16Rik, Aldh6a1, Slc24a5, Vps37b, Nelfb, Phf20, Tctn1,
Lztr1, Bysl, S100a13, Ano4, Pik3r2, Lgals2, Foxo3, Coa6, Emd, Cttnbp2nl, Eva1b, Lman2, Zrsr2-ps1, Pum1, Pxdc1, Ska1, Gsto2, Ssh2, Rbsn, Ccndbp1, Bnip1, Ift27, Ctrc, Tes, Smn1,
Trpm7, Hectd2, Apobr, Gga2, Slc5a3, Gmeb2, Sumo2, Phf14, Tspo, Dalrd3, Ttpal, Sdhb, Zfp9, Elf4, Tns1, Rnf5, Slc16a1, Phospho1, Tpmt, Dcun1d5, Sectm1b, Prr14, Evx1, Ncdn, Parp2,
Vwa3a, Mrpl58, Zfp810, Rxfp2, Mettl21e, Il17d, Gstm1, Lgals9, Dus2, Podxl, Commd1b, Dpf3, Itgb1, Fis1, Nmd3, Zfp622, Or4c15b, Srprb, Polr2c, Trim44, Dusp22, Slc25a14, Cyth3, Btnl9, Gm5475,
Ptpn22, Ccdc97, Tcta, Syt15, Rab6a, Adamts20, Trmt61a, Tmem43, Vopp1, Irf1, Ppp1r12a, Brpf3, Naa12, Btd, Otud1, Gtf2e1, Ftdc2, Slc36a1, Pus1, Dok2, Nt5c1b, Helb, Dclk2, Smg5, Rnf167,
Ik, Gjc3, Crbn, Hdac10, Ep300, Btf3, Tsc22d1, Rbck1, Mus81, Ascl5, Ifi206, Elmod2, Ndfip2, Thrb, Otub2, Slc7a1, Dlgap4, Sec24b, Spata32, Prmt9, Adar, Fbh1, Mvb12a, Rmp64, Npb,
Pik3ca, Elk1, Chd1, Moxd1, Anapc11, Or51h1, Ube2d3, Dnm1l, Vmn2r70, Syngr2, Abcc10, Cnbp, Zfp995, Zfp367, Cfap210, Lysmd4, Rex1bd, Crb1, Ctsd, Phf8, Icam1, Gigyf1, Dnajc18, Tor2a, Trim16,
Nat8f5, Med31, Il6ra, Atp2b2, Cd300ld, Col4a5, Glra1, Gm11011, Ces1c, Stn1, Ids, Fmo5, Aplp2, Ly6g2, Gsta5, Atg101, Rnf114, Sparc, Pogk, Ubr4, Tent4a, Aqp6, Slc7a11, Kras, Gatb,
Nf2, Tesmin, Prkg1, Grb14, Bend3, Irf5, Stard3, Actr10, Bcl10, Dclre1c, Ppp1r3d, Dctn2, Psmb6, Ighv1-42, Mrpl57, Paip2b, Preb, Pigz, Cox7c, Dnmt1, Nop2, Cfb, Fermt3, Dnajc13, Cdh17,
Cblb, Mrpl27, Mnat1, Smpx, Ccdc25, Cops5, Rfesd, Bbs1, Haus6, Cct7, Nipal3, Map3k5, Galnt1, Bicc1, Fam186b, Phox2b, Myrf, Spice1, Mfn2, Tsc2, Zcchc2, Topbp1, Asph, Tpm2, Msto1
